Organism: Homo sapiens
Source: Harmonizome dataset GeneRIF Biological Term Annotations
Set type: biological term
Association: gene-biological term associations from literature-supported statements describing functions of genes
Measurement: association by literature curation

Genes (14):
- AGER (advanced glycosylation end-product specific receptor)
- DIAPH3 (diaphanous related formin 3)
- CDH1 (cadherin 1)
- IQGAP1 (IQ motif containing GTPase activating protein 1)
- DIAPH2 (diaphanous related formin 2)
- DIAPH1 (diaphanous related formin 1)
- PLEKHG5 (pleckstrin homology and RhoGEF domain containing G5)
- CYB5R3 (cytochrome b5 reductase 3)
- RAC1 (Rac family small GTPase 1)
- MITF (melanocyte inducing transcription factor)
- RHOA (ras homolog family member A)
- DIPK2B (divergent protein kinase domain 2B)
- CDC42 (cell division cycle 42)
- DIPK2A (divergent protein kinase domain 2A)

Gene set: dia1
